Disease: Alveolar Bone Loss
Species: Mus musculus
Database: Rat Genome Database disease ontology annotations
Description: Resorption or wasting of the tooth-supporting bone (ALVEOLAR PROCESS) in the MAXILLA or MANDIBLE.
Identifier: DOID:9000927
Synonyms: Alveolar Bone Atrophies; Alveolar Bone Atrophy; Alveolar Bone Losses; Alveolar Process Atrophies; Alveolar Process Atrophy; Alveolar Resorption
Parent terms: is a bone resorption disease; is a Periodontal Atrophy
Evidence codes: IMP mutant phenotype; ISO sequence orthology

Genes annotated directly (23):
- Tnfrsf11b (tumor necrosis factor receptor superfamily, member 11b (osteoprotegerin)): treatment, ISO PMID:33364953
- Ctsk (cathepsin K): treatment, ISO PMID:33364953
- Tnfsf11 (tumor necrosis factor (ligand) superfamily, member 11): ISO from CTD PMID:19249596 | treatment, ISO PMID:33364953
- Agtr2 (angiotensin II receptor, type 2): treatment, ISO PMID:33364953
- Parp1 (poly (ADP-ribose) polymerase family, member 1): IMP PMID:14630900
- Ace2 (angiotensin converting enzyme 2): treatment, ISO PMID:33364953
- Il10 (interleukin 10): treatment, ISO PMID:26270535; ISO PMID:33364953
- Oscar (osteoclast associated receptor): treatment, ISO PMID:33364953
- Tnf (tumor necrosis factor): treatment, ISO PMID:26270535; ISO PMID:33364953
- Agtr1a (angiotensin II receptor, type 1a): treatment, ISO PMID:33364953
- Pparg (peroxisome proliferator activated receptor gamma): treatment, ISO PMID:33364953
- Ccr2 (C-C motif chemokine receptor 2): IMP PMID:21241302
- Mmp2 (matrix metallopeptidase 2): treatment, ISO PMID:33364953
- Il6 (interleukin 6): treatment, ISO PMID:33364953
- Tnfrsf11a (tumor necrosis factor receptor superfamily, member 11a, NFKB activator): treatment, ISO PMID:33364953
- Alpl (alkaline phosphatase, liver/bone/kidney): ISO from CTD PMID:20630305 | treatment, ISO PMID:33364953
- Vtn (vitronectin): treatment, ISO PMID:33364953
- Itgav (integrin alpha V): treatment, ISO PMID:33364953
- Acp5 (acid phosphatase 5, tartrate resistant): treatment, ISO PMID:33364953
- Cxcl3 (C-X-C motif chemokine ligand 3): treatment, ISO PMID:33364953
- Il1b (interleukin 1 beta): treatment, ISO PMID:33364953
- Mmp9 (matrix metallopeptidase 9): treatment, ISO PMID:33364953
- Mas1 (MAS1 proto-oncogene, G protein-coupled receptor): treatment, ISO PMID:33364953
